nephrotic syndrome, type 9
Homo sapiens, GenCC gene-disease validity submissions

Identifier: MONDO:0014257

Genes (1):
- COQ8B (coenzyme Q8B): definitive (autosomal recessive, Ambry Genetics); strong (autosomal recessive, Labcorp Genetics (formerly Invitae)) PMID:24270420 PMID:28204945
